# cellular response to stress

Organism: Caenorhabditis elegans
Source: Gene Ontology annotations
Aspect: biological process
Further genes annotated only to more specific terms: 549
Evidence codes: IEA electronic annotation

Any process that results in a change in state or activity of a cell (in terms of movement, secretion, enzyme production, gene expression, etc.) as a result of a stimulus indicating the organism is under stress. The stress is usually, but not necessarily, exogenous (e.g. temperature, humidity, ionizing radiation).

Genes annotated directly: involved in, IEA (5):
akt-1, dxbp-1, gcn-2, him-6, pmk-1

Identifier: GO:0033554
Parent terms: is a response to stress; is a cellular response to stimulus
Child terms with annotated genes: DNA damage response (231); cellular response to starvation (28); stress-activated protein kinase signaling cascade (1); neuron projection regeneration (11); cellular response to heat (9); response to endoplasmic reticulum stress (228); cellular response to topologically incorrect protein (199); DNA protection (2); regulation of translation in response to stress (3); cellular response to caloric restriction (1); cellular response to chemical stress (27); cellular response to hypoxia (2); cellular response to sterol depletion (2); integrated stress response signaling (25)
